# RKO

Organism: Homo sapiens
Source: Harmonizome dataset DepMap CRISPR Gene Dependency
Set type: cell line
Association: gene-cell line associations by sensitivity of cell line to gene knockdown
Measurement: relative cell proliferation

Genes (275):
SDHAF4 MAGIX PRKAA1 DLAT CCDC102A HYCC2 ATRN RAD50 TRIM33 FASTKD1 PEA15 PEX12 DMAC2 MTX2 SPINK6 DUSP5 DPCD TSPAN8 CHP1 SLC5A3 ZNF699 WRN HDAC1 PLN ALCAM
TENT4B PLEKHG4 TPK1 GBE1 RPL22L1 MCAT PDHA1 MCPH1 ALAS1 ATAD1 PEX19 FKBPL DPH5 FERMT1 HAX1 MALSU1 UVRAG MTCH2 LNP1 CHD1 OR5H6 LEO1 RBM26 ALAD ARID1B
CREBBP SLC25A19 GTPBP10 CLDN9 TCEA1 PDHB TCAF1 REXO1 LIPT1 NDUFAF6 IPO4 ABCD1 CEP295 COQ3 BRAF GNPNAT1 MRM3 YLPM1 MGRN1 CMAS SPRING1 NUBPL TTC14 SULT2A1 ATP6V0E1
MECR CLPB COX15 MTERF4 OR5B3 HMBS TTC7A ZNF280A NDUFA3 ZCCHC7 SLC35A1 ELMOD2 ARMCX6 OR10G4 NTF4 VPS13A NFU1 TXN2 DNAJC13 HSD17B4 PEX10 OR5AU1 PM20D1 SDHAF1 SCO1
SLC35G3 MSMB LIPT2 PBRM1 MDH2 PSD4 NDUFAF5 ALDOC CLPX COQ7 NDUFB5 PEX6 NOSIP FOXRED1 SCO2 ZFR HIGD1A GPRIN2 MRPS33 PGLS CCSER1 PPP1R9A GCLC GRSF1 OR2AG1
TOMM70 TMEM11 DNAJC19 CDK10 PET117 CLUH PDSS2 NUP37 DMAC1 RTN3 FDX1 RTN4IP1 NDUFAF7 GLUL GTPBP3 MTFMT WFDC11 HCCS CEP97 COX18 YBEY COA4 NDRG3 PEX13 MRPL1
NDUFV2 ASPM MTIF3 MTX1 ADK CD58 GFM2 RABL2B PPCDC SLC20A1 ZNF705B TIMMDC1 OR13A1 FH PDSS1 SEZ6 PEX26 SCAF4 COX19 OXSM IBA57 DVL3 MTX3 NDUFS3 ATM
ZEB1 TACO1 TIMM17A NDUFC1 MTG1 OR8K1 PMVK NDUFA1 SUCLG1 ATP1B3 TMEM126B OR4E2 POLQ YME1L1 TMIGD3 ANGEL2 SLC25A51 ACAD9 IFNA1 HSD17B3 DHX29 PROK1 SDHA COA6 GATC
BRCA2 ZNF248 POLG2 SLC30A9 NDUFB2 DARS2 NMNAT1 DEFB129 POLG CHODL PGM3 CSK MTIF2 CXCL17 PDE12 GRIA3 MRPL2 NDUFB11 ACACA COQ5 GML C8orf33 GCSH TRIM28 MT1F
PTPN20 GLMN C2CD2 MT1H ITPK1 C1orf54 TRNAU1AP HERC3 YAF2 ZNF7 CTRB2 OR1D5 ZFP36L1 HEATR3 CYB5B OR1N2 NDUFA5 FUS OLA1 RPUSD3 NDUFA10 DHODH PPP2R2A OR5D16 GJA1
MMGT1 KIF15 SDHAF2 PEX16 MIPEP ANAPC13 PYURF TSFM ATP5PO NDUFA9 AASDHPPT DLD MRPS17 MTRF1 CS PRKAA2 UQCR10 IMMP2L C1D HMGN4 ADAT2 FASTKD5 NADK TAF13 HIGD2A

Link: https://depmap.org/portal/cell_line/ACH-000943
